Organism: Homo sapiens
Source: Enrichr library DSigDB
Set type: genes related to a drug: targets, kinase assay hits, perturbation signatures and literature links
Resource: http://tanlab.ucdenver.edu/DSigDB/DSigDBv1.0/

Genes (32):
- ABCB1 (ATP binding cassette subfamily B member 1)
- ABCB11 (ATP binding cassette subfamily B member 11)
- AHR (aryl hydrocarbon receptor)
- AR (androgen receptor)
- ATAD5 (ATPase family AAA domain containing 5)
- ATXN2 (ataxin 2)
- CBX1 (chromobox 1)
- CCND1 (cyclin D1)
- CDK2 (cyclin dependent kinase 2)
- CYP19A1 (cytochrome P450 family 19 subfamily A member 1)
- CYP1A1 (cytochrome P450 family 1 subfamily A member 1)
- CYP1A2 (cytochrome P450 family 1 subfamily A member 2)
- CYP1B1 (cytochrome P450 family 1 subfamily B member 1)
- CYP2A6 (cytochrome P450 family 2 subfamily A member 6)
- CYP2C19 (cytochrome P450 family 2 subfamily C member 19)
- CYP2C8 (cytochrome P450 family 2 subfamily C member 8)
- CYP2C9 (cytochrome P450 family 2 subfamily C member 9)
- CYP2D6 (cytochrome P450 family 2 subfamily D member 6 (gene/pseudogene))
- CYP3A4 (cytochrome P450 family 3 subfamily A member 4)
- DRD1 (dopamine receptor D1)
- EHMT2 (euchromatic histone lysine methyltransferase 2)
- ESR1 (estrogen receptor 1)
- HSPB1 (heat shock protein family B (small) member 1)
- MTOR (mechanistic target of rapamycin kinase)
- NR1H4 (nuclear receptor subfamily 1 group H member 4)
- NR1I2 (nuclear receptor subfamily 1 group I member 2)
- NR3C1 (nuclear receptor subfamily 3 group C member 1)
- PRKN (parkin RBR E3 ubiquitin protein ligase)
- REN (renin)
- SLC22A2 (solute carrier family 22 member 2)
- STK33 (serine/threonine kinase 33)
- TDP1 (tyrosyl-DNA phosphodiesterase 1)

Set: nicardipine CTD 00006388
